Gene set: NON-ALCOHOLIC FATTY LIVER DISEASE HISTOLOGY (OTHER)
Species: Homo sapiens
Database: Enrichr library GWAS Catalog 2025
Set type: genes mapped to variants associated with a trait
Resource: https://www.ebi.ac.uk/gwas

Genes (9):
- FDFT1 (farnesyl-diphosphate farnesyltransferase 1)
- GC (GC vitamin D binding protein)
- LCP1 (lymphocyte cytosolic protein 1)
- MACROD2 (mono-ADP ribosylhydrolase 2)
- PLPPR4 (phospholipid phosphatase related 4)
- SEL1L3 (SEL1L family member 3)
- SLC46A3 (solute carrier family 46 member 3)
- SLC9A9 (solute carrier family 9 member A9)
- TEX36 (testis expressed 36)
